Organism: Homo sapiens
Source: Gene Ontology annotations
Aspect: biological process
Evidence codes: IEA electronic annotation; IMP mutant phenotype

Genes annotated directly (2):
- ALOX12B (arachidonate 12-lipoxygenase, 12R type): involved in, IMP PMID:22441738
- P2RY2 (purinergic receptor P2Y2): involved in, IEA

GO term: positive regulation of mucus secretion
Any process that activates or increases the frequency, rate or extent of the regulated release of mucus from a cell or a tissue.
Identifier: GO:0070257
Synonyms: positive regulation of mucus production
Parent terms: is a positive regulation of secretion; is a positive regulation of multicellular organismal process; is a regulation of mucus secretion
Regulates: positively regulates mucus secretion
